Organism: Homo sapiens
Source: Harmonizome dataset Pathway Commons Protein-Protein Interactions
Set type: interacting protein
Association: protein-protein associations from low-throughput or high-throughput protein-protein interaction data
Measurement: association by data aggregation

Genes (355):
CLTC, FZD10, HSPA7, YWHAQ, SFPQ, WNT4, PIK3R2, H1-2, ACTBL2, WNT10B, DDX5, FBL, BSN, WNT5A, ACTC1, COPRS, SPIN3, HSPA6, ARPC5, H4C6, MAP3K14, ROCK1, FZD1, RPL6, WNT7B,
RPS13, RPLP0, RPS2, FZD2, SF3B1, HNRNPA1, PTCH2, YWHAG, PRMT5, FZD7, EFTUD2, POLR2E, CKAP4, RPS17, GNB1, HNRNPF, DPY30, BCLAF1, NAP1L1, IGF2BP1, YBX3, DBN1, TMPO, CSNK1A1, RPL3,
TMOD3, RPL36, RANBP9, FZD9, WNT5B, ADRA1B, ARHGEF6, ALYREF, NONO, RANGAP1, RPS19, LIMA1, WNT1, DNAH3, PRP4K, LEO1, TUBA1A, WNT6, CENPF, DMD, ARRB2, RPL7A, CDK4, RPS8, SDC3,
H2BC17, H1-10, LRP4, RPL22, DGKH, SPTAN1, CNGA3, CLIC1, YWHAB, RPL31, TRPV4, POTEKP, CDK13, PPIA, STK38, HNRNPA0, NAA10, PAK5, RPL4, PPP2R1A, CAMK2D, POLR1A, KCNAB1, VPS35, G3BP2,
EEF2, CHRM2, RPS3, VIM, CCT6A, LRP5, PTBP1, PPP1R12A, FZD4, CHUK, YWHAE, SERBP1, WNT8A, HNRNPK, ANXA2, AP3D1, ARHGAP32, CPNE1, PHKA2, CSNK2A1, ATR, ACACA, SF3B2, RPS6, WNT7A,
UBB, DGKE, ACTA1, POLR1F, G3BP1, HSPA9, MCM3, GSN, H2AC13, KCTD3, RPS3A, CDK7, PABPC3, S100A9, RPL35, LRP6, LRP11, SPTBN1, HSPA8, POLR1G, STAT1, DKC1, RPL35A, SRRM2, WNT9B,
STK38L, NOP10, RAB1A, CUL5, DDX1, CALM1, KIF2C, NUCLEOLIN, POLR1C, HNRNPD, ATP5F1A, RPL11, XRCC6, PABPC4, SPIN1, RPL28, TRIM28, CSNK1D, WNT11, RPLP1, CTNNA1, SRPK2, ARHGEF12, DCD, TUBA3C,
TUBB3, MYL12B, CALD1, RPLP2, AP2A1, KPNB1, RPL21, YWHAZ, UBR5, H1-1, NOLC1, ARHGEF11, DGKZ, WNT3A, PPM1A, CPA1, LRP1B, VCP, TAB1, RPL15, MYH1, USP24, KIF26A, NKTR, DHX15,
FZD5, AFDN, EEF1A2, UBA52, APLP1, CDK3, HTATSF1, DGKG, DDX3X, PKM, WNT10A, MAP3K7, P4HB, TUBA4A, RPL14, CAPN1, HDLBP, ZYX, PPM1B, LBR, MAPK1, WNT16, ZRANB2, TUBA8, HSP90AA1,
RPS4X, HNRNPM, RGS3, RAB11FIP5, TUBA1C, KIF3A, WNT3, HSP90AB1, DYNC1H1, MAP1B, HDAC2, TUBB4B, TUBB4A, PIK3C2A, PLA1A, SCYL2, CSN2, TCOF1, WDR77, RPL12, ARRB1, SNRPD1, EIF4B, WNT2B, POLR1E,
RPL26, RPL19, HNRNPA3, MYH9, RPL7, CSNK1G3, EPB41L3, RBM10, ARR3, AP3B2, H2AC21, GAPDH, PABPC1, TTN, XRCC5, SPINDOC, PFKFB3, HNRNPH1, RPN2, PDE4D, RPL18, HNRNPC, CAPZA1, PRMT1, ERH,
FASN, KTN1, H2AX, WNT8B, GNAT1, RHO, CTNND1, ACTB, MAP3K1, RPA1, CPNE8, EIF3I, MYOCD, WDR26, ATP5F1B, WEE1, STXBP5, CLTA, FZD6, EIF2AK4, EEF1A1, SF3B3, HSPA1B, HNRNPR, RPL30,
CSNK1A1L, INA, ILF3, TUBB, CAPZA2, GNGT1, MPRIP, CLTB, CSNK1E, ARPC5L, BOLA2, MYO1C, SDHA, SNRPD2, BACH2, ARHGAP21, MYH10, NSUN2, DHRS2, FLNA, GSK3B, YWHAH, POLR1B, CFL1, DNM1,
YBX1, CTTN, NOP56, HNRNPH2, THRAP3, WNT9A, IGF2BP2, CLNS1A, FZD3, MOB1A, WNT2, ACTG2, TUBB2A, CSNK1G2, TPM4, C1QBP, AP2A2, HSPA1L, NDUFS1, HNRNPU, MYL6, H3-3A, HSPA5, ARHGAP17, RPS7,
NPM1, YES1, AP2B1, CTPS1, FZD8

Gene list: SAG
S-antigen; retina and pineal gland (arrestin). Members of arrestin/beta-arrestin protein family are thought to participate in agonist-mediated desensitization of G-protein-coupled receptors and cause specific dampening of cellular responses to stimuli such as hormones, neurotransmitters, or sensory signals. S-arrestin, also known as S-antigen, is a major soluble photoreceptor protein that is involved in desensitization of the photoactivated transduction cascade. It is expressed in the retina and the pineal gland and inhibits coupling of rhodopsin to transducin in vitro. Additionally, S-arrestin is highly antigenic, and is capable of inducing experimental autoimmune uveoretinitis. Mutations in this gene have been associated with Oguchi disease, a rare autosomal recessive form of night blindness. [provided by RefSeq, Jul 2008] (NCBI Entrez Gene Database, 6295)
Link: http://www.ncbi.nlm.nih.gov/gene/6295
